# intestinal absorption

Organism: Xenopus tropicalis
Source: Gene Ontology annotations
Aspect: biological process
Evidence codes: IBA biological aspect of ancestor

A process in which nutrients are taken up from the contents of the intestine.

Genes annotated directly (1):
- f11r (F11 receptor): involved in, IBA

Further genes annotated to more specific terms (2):
npc1l1 npc1

Identifier: GO:0050892
Parent terms: is a digestive system process
Child terms with annotated genes: intestinal lipid absorption (2)
